Disease: nephronophthisis-like nephropathy 1
Species: Rattus norvegicus
Database: Alliance of Genome Resources disease annotations
Description: A nephronophthisis that has material basis in homozygous mutation in the XPNPEP3 gene on chromosome 22q13.2.
Identifier: DOID:0111117
Synonyms: NPHPL1; XPNPEP3-RELATED CONDITION
Parent terms: is a nephronophthisis
Evidence codes: IEA electronic annotation

Associated genes (1):
- Xpnpep3 (X-prolyl aminopeptidase 3): implicated via orthology, IEA based on ICP55 (Sce), XPNPEP3 (Hsa)
